Interommatidial cells, Eye
Drosophila melanogaster, singleCellBase

Papers: Identification of genomic enhancers through spatial integration of single-cell transcriptomics and epigenomics
Tissue: Eye

Markers, PMID 32431014 (10):
obst-B sls ffc CG9691 CG9689 CG5653 lz aop Cpr97Ea Gasp
